# Testicular Germ Cell Tumor

Organism: Homo sapiens
Source: Comparative Toxicogenomics Database

Marker or mechanism genes (13):
- DAZL (deleted in azoospermia like): PMID 23666240
- ALOX5 (arachidonate 5-lipoxygenase): PMID 30258081
- HPGDS (hematopoietic prostaglandin D synthase): PMID 23666239
- KIT (KIT proto-oncogene, receptor tyrosine kinase): OMIM 273300
- PRDM14 (PR/SET domain 14): PMID 23666240
- ALOX12B (arachidonate 12-lipoxygenase, 12R type): PMID 30258081
- STK11 (serine/threonine kinase 11): OMIM 273300
- RFWD3 (ring finger and WD repeat domain 3): PMID 23666239
- FGFR3 (fibroblast growth factor receptor 3): OMIM 273300
- MAD1L1 (mitotic arrest deficient 1 like 1): PMID 23666239
- BCL10 (BCL10 immune signaling adaptor): OMIM 273300
- MMP2 (matrix metallopeptidase 2): PMID 22321834
- PITX1 (paired like homeodomain 1): PMID 23666240

Identifier: MESH:C563236
